Organism: Mus musculus
Source: MSigDB 2026.2.Mm, Mammalian Phenotype Ontology

Members (13):
Cdkn1c Csf1 Cyp19a1 Cyp7b1 Esr1 Kpna1 Lhx3 Pax8 Pgr Sh2b1 Spo11 Timp1 Wnt7a

Gene list: MP_ABNORMAL_UTERUS_DEVELOPMENT
abnormal morphogenesis of the female muscular organ of gestation
Exact source: MP:0003572
